Organism: Homo sapiens
Source: KEA3, PIPs library
Content: binding partners predicted by PIPs

Interacting proteins (21):
ATR, CD3E, CD3G, CDC6, CDC7, CDK4, CHN2, CHTF18, CSNK2A1, H3-3A, LIG1, MCM3, MSH6, PABPN1, PARD6A, RBMX, SMAD1, SMAD2, SMAD3, TGFB1, UNG

Kinase: CDK6 (cyclin dependent kinase 6)
